Organism: Homo sapiens
Source: Probes & Drugs

Targets (32):
- FBXO3 (F-box protein 3): biochemical pActivity 4.85
- RORC (RAR related orphan receptor C): biochemical pActivity 5.55
- HDAC2 (histone deacetylase 2): biochemical pActivity 7.81
- MDM2 (MDM2 proto-oncogene): biochemical pActivity 5.45
- TYR (tyrosinase): biochemical pActivity 5.05; cellular pActivity 5.05
- CA1 (carbonic anhydrase 1): biochemical pActivity 5.3
- CA5A (carbonic anhydrase 5A): biochemical pActivity 5.12
- AMPC: biochemical pActivity 5.45
- NPTXR (neuronal pentraxin receptor): biochemical pActivity 4.21
- MDM4 (MDM4 regulator of p53): biochemical pActivity 5.45
- FFP: biochemical pActivity 4.25
- TGR: biochemical pActivity 4.05
- PPO4: biochemical pActivity 7.05
- ALOX12 (arachidonate 12-lipoxygenase, 12S type): biochemical pActivity 5.6
- TP53 (tumor protein p53): biochemical pActivity 4.9
- KDM4E (lysine demethylase 4E): biochemical pActivity 4.85
- HDAC8 (histone deacetylase 8): biochemical pActivity 6.86
- PPO1: biochemical pActivity 7.05
- MAPT (microtubule associated protein tau): biochemical pActivity 4.65
- CA2 (carbonic anhydrase 2): biochemical pActivity 4.04
- FTL (ferritin light chain): biochemical pActivity 4.45
- ALOX15 (arachidonate 15-lipoxygenase): biochemical pActivity 4.4
- CA9 (carbonic anhydrase 9): biochemical pActivity 4.62
- ALDH1A1 (aldehyde dehydrogenase 1 family member A1): biochemical pActivity 4.85
- PPO3: biochemical pActivity 7.05
- PPO2: biochemical pActivity 7.05
- HDAC4 (histone deacetylase 4): biochemical pActivity 8.48
- CPA1 (carboxypeptidase A1): biochemical pActivity 5.56
- CYP3A4 (cytochrome P450 family 3 subfamily A member 4): biochemical pActivity 6.2
- COLG: biochemical pActivity 4.62
- HTT (huntingtin): biochemical pActivity 5.05
- HPGD (15-hydroxyprostaglandin dehydrogenase): biochemical pActivity 4.4

Compound: HINOKITIOL
